Organism: Mus musculus
Source: miEAA, NPInter mature

microRNAs (1):
mmu-miR-138-5p

microRNA set: NONMMUG008128
